# deafness

Organism: Mus musculus
Source: Mouse Genome Informatics, Mammalian Phenotype annotations of single-gene genotypes

inability to hear; the ability to detect and/or recognize certain frequencies of sound is completely impaired

Genes whose perturbation gives this phenotype (137):
- Myo6 (myosin VI): Myo6<sv-2J>/Myo6<sv-2J>; Myo6<sv-4J>/Myo6<sv-4J>; Myo6<sv>/Myo6<sv> PMID:5980120; 4 more
- Marveld2 (MARVEL (membrane-associating) domain containing 2): Marveld2<tm1.1Sria>/Marveld2<tm1.1Sria> PMID:23979167; Marveld2<tm1Sats>/Marveld2<tm1Sats> PMID:26677943
- Idua (iduronidase, alpha-L): Idua<tm1Efn>/Idua<tm1Efn> PMID:17101178
- Barhl1 (BarH like homeobox 1): Barhl1<tm1Xia>/Barhl1<tm1Xia> PMID:12091321
- Celsr1 (cadherin, EGF LAG seven-pass G-type receptor 1): Celsr1<ctb-2J>/Celsr1<ctb-2J>; Celsr1<ctb>/Celsr1<ctb>
- Elmod1 (ELMO/CED-12 domain containing 1): Elmod1<rda-2J>/Elmod1<rda-2J> PMID:22558334
- Msrb3 (methionine sulfoxide reductase B3): Msrb3<tm1Hyk>/Msrb3<tm1Hyk> PMID:24191262
- Gusb (glucuronidase, beta): Gusb<tm4Sly>/Gusb<tm4Sly> PMID:12700165
- Tmprss3 (transmembrane protease, serine 3): Tmprss3<m1Ingm>/Tmprss3<m1Ingm> PMID:21454591
- m12Anu: m12Anu/m12Anu PMID:24086324
- Pou4f3 (POU domain, class 4, transcription factor 3): Pou4f3<tm1Rsd>/Pou4f3<tm1Rsd> PMID:8637595; Pou4f3<tm1Rsd>/Pou4f3<tm1Rsd> PMID:10452377; Pou4f3<tm1Xia>/Pou4f3<tm1Xia> PMID:9256502; 2 more
- vc (vacillans): vc/vc
- Axin1 (axin 1): Axin1<Fu>/Axin1<+> PMID:21003499; Axin1<Fu>/Axin1<Fu> PMID:21003499
- mpc227H: mpc227H/mpc227H PMID:27534441
- sy (shaker-with-syndactylism deletion region): sy/sy
- Pv (pivoter): Pv/Pv<+>
- Cacna1d (calcium channel, voltage-dependent, L type, alpha 1D subunit): Cacna1d<tm1Hssh>/Cacna1d<tm1Hssh> PMID:11581302; Cacna1d<tm1Jst>/Cacna1d<tm1Jst> PMID:10929716; Cacna1d<tm1Jst>/Cacna1d<tm1Jst> PMID:12684182
- Aqp4 (aquaporin 4): Aqp4<tm1Ask>/Aqp4<tm1Ask> PMID:11406631
- hml: hml/hml PMID:21179397
- Ripor2 (RHO family interacting cell polarization regulator 2): Ripor2<tm1(KOMP)Vlcg>/Ripor2<tm1(KOMP)Vlcg> PMID:27269051
- Gpsm2 (G-protein signalling modulator 2 (AGS3-like, C. elegans)): Gpsm2<tm1.2Fuma>/Gpsm2<tm1.2Fuma> PMID:26662512; Gpsm2<tm1a(EUCOMM)Wtsi>/Gpsm2<tm1a(EUCOMM)Wtsi> PMID:27660326
- Myo15a (myosin XVA): Myo15a<sh2-2J>/Myo15a<sh2-2J>; Myo15a<sh2>/Myo15a<sh2>; Myo15a<sh2-3J>/Myo15a<sh2-3J>; 3 more
- Ocm (oncomodulin): Ocm<tm1.1Ddsi>/Ocm<tm1.1Ddsi>
- Tmc1 (transmembrane channel-like gene family 1): Tmc1<dn>/Tmc1<dn>; Tmc1<Mhdabth>/Tmc1<+>; Tmc1<tm1.1Ajg>/Tmc1<tm1.1Ajg> PMID:22105175
- Map3k1 (mitogen-activated protein kinase kinase kinase 1): Map3k1<goya>/Map3k1<goya> PMID:26542706; Map3k1<tm1Yxia>/Map3k1<tm1Yxia> PMID:26542706; Map3k1<goya>/Map3k1<tm1Yxia> PMID:26542706
- Whrn (whirlin): Whrn<wi>/Whrn<wi> PMID:14098314; Whrn<wi>/Whrn<wi> PMID:27117407
- Foxi1 (forkhead box I1): Foxi1<tm1Sven>/Foxi1<tm1Sven> PMID:12642503
- Cib2 (calcium and integrin binding family member 2): Cib2<tm1.1Aela>/Cib2<tm1.1Aela> PMID:29084757
- Pdzd7 (PDZ domain containing 7): Pdzd7<tm1a(EUCOMM)Wtsi>/Pdzd7<tm1a(EUCOMM)Wtsi> PMID:24334608; Pdzd7<mpc265H>/Pdzd7<mpc265H> PMID:27534441
- mpc290H: mpc290H/mpc290H PMID:27534441
- Otof (otoferlin): Otof<tm1Ugds>/Otof<tm1Ugds> PMID:17055430; Otof<deaf5Jcs>/Otof<deaf5Jcs> PMID:16024820
- Ctsd (cathepsin D): Ctsd<m1J>/Ctsd<m1J>
- Pou3f4 (POU domain, class 3, transcription factor 4): Pou3f4<tm1Cren>/Y PMID:10407036; Pou3f4<tm1Tno>/Y PMID:10464101; Pou3f4<tm1Tno>/Pou3f4<tm1Tno> PMID:10464101; 2 more
- Slc12a7 (solute carrier family 12, member 7): Slc12a7<tm1Tjj>/Slc12a7<tm1Tjj> PMID:11976689; Slc12a7<mpc264H>/Slc12a7<mpc264H> PMID:27534441
- Clrn1 (clarin 1): Clrn1<tm1.1Kuna>/Clrn1<tm1.1Kuna> PMID:19414487; Clrn1<tm2.1Kuna>/Clrn1<tm2.1Kuna> PMID:22787034; Clrn1<tm2.1Kuna>/Clrn1<tm2.1Kuna> PMID:27110679; 1 more
- Gy (gyro deletion region): Gy/Y; Gy/Gy<+>
- Srrm4 (serine/arginine repetitive matrix 4): Srrm4<bv>/Srrm4<bv> PMID:23055939
- Pax8 (paired box 8): Pax8<tm1Pgr>/Pax8<tm1Pgr> PMID:14981357
- Sox2 (SRY (sex determining region Y)-box 2): Sox2<ysb>/Sox2<ysb> PMID:12036291; Sox2<tm1Rlb>/Sox2<ysb> PMID:15846349
- Tgif1 (TGFB-induced factor homeobox 1): Tgif1<tm1.1Caw>/Tgif1<tm1.1Caw> PMID:23459932
- Cdh23 (cadherin related 23 (otocadherin)): Cdh23<v-Alb>/Cdh23<v-Alb> PMID:9021139; Cdh23<v-8J>/Cdh23<v-8J>; Cdh23<v-9J>/Cdh23<v-9J>; 11 more
- Apoe (apolipoprotein E): Apoe<tm1Unc>/Apoe<tm1Unc> PMID:16051453
- Ush1g (USH1 protein network component sans): Ush1g<js-seal>/Ush1g<js-seal> PMID:1927362; Ush1g<js>/Ush1g<js> PMID:1442008; Ush1g<js-2J>/Ush1g<js-2J>; 1 more
- Gena401: Gena401/Gena401<+>; Gena401/Gena401
- Cdc14a (CDC14 cell division cycle 14A): Cdc14a<tm1a(EUCOMM)Hmgu>/Cdc14a<tm1a(EUCOMM)Hmgu> PMID:29293958; Cdc14a<tm1a(EUCOMM)Hmgu>/Cdc14a<tm1b(EUCOMM)Hmgu> PMID:29293958; Cdc14a<tm1b(EUCOMM)Hmgu>/Cdc14a<tm1b(EUCOMM)Hmgu> PMID:29293958; 2 more
- Lhfpl5 (lipoma HMGIC fusion partner-like 5): Lhfpl5<hscy>/Lhfpl5<hscy> PMID:15905332; Lhfpl5<hscy-2J>/Lhfpl5<hscy-2J>; Lhfpl5<tm1Kjn>/Lhfpl5<tm1Kjn> PMID:17876667
- Thrb (thyroid hormone receptor beta): Thrb<tm1Df>/Thrb<tm1Df> PMID:8673137; Thrb<tm1Df>/Thrb<tm1Df> PMID:11496110
- Kit (Kit proto-oncogene receptor tyrosine kinase): Kit<Wads>/Kit<Wads> PMID:15731517
- Baiap2l2 (BAI1-associated protein 2-like 2): Baiap2l2<tm1b(EUCOMM)Hmgu>/Baiap2l2<tm1b(EUCOMM)Hmgu> PMID:33151556
- Clrn2 (clarin 2): Clrn2<mpc169H>/Clrn2<mpc169H> PMID:27534441; Clrn2<mpc169H>/Clrn2<mpc169H> PMID:31448880
- Triobp (TRIO and F-actin binding protein): Triobp<tm1Tbf>/Triobp<tm1Tbf> PMID:20510926
- hb (head bobber): hb/hb
- Sptbn4 (spectrin beta, non-erythrocytic 4): Sptbn4<qv-10J>/Sptbn4<qv-10J>; Sptbn4<qv>/Sptbn4<qv>; Sptbn4<qv>/Sptbn4<qv> PMID:4067076
- Fgf20 (fibroblast growth factor 20): Fgf20<tm1.1Dor>/Fgf20<tm1.1Dor> PMID:22235191
- Otog (otogelin): Otog<twt-2J>/Otog<twt-2J>; Otog<twt-3J>/Otog<twt-3J>; Otog<twt-4J>/Otog<twt-4J>; 1 more
- Fbxo11 (F-box protein 11): Fbxo11<Jf>/Fbxo11<+> PMID:10932191
- Usp53 (ubiquitin specific peptidase 53): Usp53<mbo>/Usp53<mbo> PMID:26609154
- mpc312H: mpc312H/mpc312H PMID:27534441
- Otos (otospiralin): Otos<tm1Cham>/Otos<tm1Cham> PMID:15632083
- Grxcr1 (glutaredoxin, cysteine rich 1): Grxcr1<pi>/Grxcr1<pi> PMID:13336002; Grxcr1<pi>/Grxcr1<pi> PMID:11276175; Grxcr1<pi-Tg(Eno2-Gabrb3)0370Brll>/Grxcr1<pi-Tg(Eno2-Gabrb3)0370Brll> PMID:15347914; 4 more
- Cldn14 (claudin 14): Cldn14<tm1Tbf>/Cldn14<tm1Tbf> PMID:12913076
- Gfi1 (growth factor independent 1 transcription repressor): Gfi1<tm1Tmo>/Gfi1<tm1Tmo> PMID:15254021; Gfi1<tm1Sho>/Gfi1<tm1Sho> PMID:12441305; Gfi1<tm4Tmo>/Gfi1<tm4Tmo> PMID:16397623; 1 more
- Hars1 (histidyl-tRNA synthetase 1): Hars1<mpc231H>/Hars1<mpc231H> PMID:27534441
- mpc285H: mpc285H/mpc285H PMID:27534441
- Slc25a13 (solute carrier family 25 (mitochondrial carrier, adenine nucleotide translocator), member 13): Slc25a13<hspn>/Slc25a13<hspn> PMID:29301908
- mpc190H: mpc190H/mpc190H PMID:27534441
- Rdx (radixin): Rdx<tm1Sts>/Rdx<tm1Sts> PMID:15314067
- Lpy: Lpy/Lpy<+> PMID:20057387
- Arsa (arylsulfatase A): Arsa<tm1Gie>/Arsa<tm1Gie> PMID:8962139
- pvt: pvt/pvt
- Slc17a8 (solute carrier family 17 (sodium-dependent inorganic phosphate cotransporter), member 8): Slc17a8<tm1Edw>/Slc17a8<tm1Edw> PMID:18215623; Slc17a8<tm1Selm>/Slc17a8<tm1Selm> PMID:18674745
- Slc26a5 (solute carrier family 26, member 5): Slc26a5<tm1Jnz>/Slc26a5<tm1Jnz> PMID:15207913; Slc26a5<mpc234H>/Slc26a5<mpc234H> PMID:27534441
- Mcoln3 (mucolipin 3): Mcoln3<Va>/Mcoln3<+> PMID:12209292; Mcoln3<Va>/Mcoln3<Va>; Mcoln3<Va-J>/Mcoln3<+> PMID:4557539; 2 more
- Adgrv1 (adhesion G protein-coupled receptor V1): Adgrv1<tm1Pwh>/Adgrv1<tm1Pwh> PMID:16775142; Adgrv1<frings>/Adgrv1<frings> PMID:15820310; Adgrv1<mpc188H>/Adgrv1<mpc188H> PMID:27534441; 1 more
- Gjb6 (gap junction protein, beta 6): Gjb6<tm1Kwi>/Gjb6<tm1Kwi> PMID:17227867; Gjb6<tm1Kwi>/Gjb6<tm1Kwi> PMID:20858605
- Ror1 (receptor tyrosine kinase-like orphan receptor 1): Ror1<tm1Ymi>/Ror1<tm1Ymi> PMID:27162350
- Tbx1 (T-box 1): Tbx1<nmf219>/Tbx1<nmf219> PMID:31550482
- Fbxo2 (F-box protein 2): Fbxo2<tm1Hlp>/Fbxo2<tm1Hlp> PMID:17494702
- S1pr2 (sphingosine-1-phosphate receptor 2): S1pr2<tm1Rlp>/S1pr2<tm1Rlp> PMID:17284444; S1pr2<tm1Ajml>/S1pr2<tm1Ajml> PMID:16945494
- Sall1 (spalt like transcription factor 1): Sall1<tm1Mrau>/Sall1<+> PMID:12915476
- Rest (RE1-silencing transcription factor): Rest<tm1.2Bban>/Rest<+> PMID:29961578
- Wfs1 (wolframin ER transmembrane glycoprotein): Wfs1<tm1.1Bedel>/Wfs1<tm1.1Bedel> PMID:37386014
- Actg1 (actin, gamma, cytoplasmic 1): Actg1<tm1.1Erv>/Actg1<tm1.1Erv> PMID:19497859
- Tnfrsf11b (tumor necrosis factor receptor superfamily, member 11b (osteoprotegerin)): Tnfrsf11b<tm1Khs>/Tnfrsf11b<tm1Khs> PMID:16467704
- Alg10 (ALG10 alpha-1,2-glucosyltransferase): Alg10b<nse5>/Alg10b<nse5> PMID:12955145; Alg10b<nse5>/Alg10b<nse5> PMID:24303013
- Cldn9 (claudin 9): Cldn9<nmf329>/Cldn9<nmf329> PMID:19696885
- Atoh1 (atonal bHLH transcription factor 1): Atoh1<trhl>/Atoh1<trhl> PMID:24265785
- Mir96 (microRNA 96): Mir96<Dmdo>/Mir96<Dmdo> PMID:19363478
- Csf1r (colony stimulating factor 1 receptor): Csf1r<tm1Ers>/Csf1r<tm1Ers> PMID:11756160
- Ikzf2 (IKAROS family zinc finger 2): Ikzf2<mpc173H>/Ikzf2<mpc173H> PMID:27534441
- Bbn: Bbn/?
- Acan (aggrecan): Acan<cmd>/Acan<cmd> PMID:1952601
- Ildr1 (immunoglobulin-like domain containing receptor 1): Ildr1<tm1(KOMP)Wtsi>/Ildr1<tm1(KOMP)Wtsi> PMID:25217574; Ildr1<Gt(D178D03)Wrst>/Ildr1<Gt(D178D03)Wrst> PMID:25217574; Ildr1<tm1.1Lwa>/Ildr1<tm1.1Lwa> PMID:25819842
- Casp3 (caspase 3): Casp3<tm1Flv>/Casp3<tm1Flv> PMID:11251216; Casp3<mldy>/Casp3<mldy>
- nur9: nur9/nur9 PMID:12955145
- Slc12a6 (solute carrier family 12, member 6): Slc12a6<tm1Tjj>/Slc12a6<tm1Tjj> PMID:14532115
- Fgfr3 (fibroblast growth factor receptor 3): Fgfr3<tm1Dor>/Fgfr3<tm1Dor> PMID:8630492; Fgfr3<tm1Llm>/Fgfr3<+> PMID:19073250
- Pmp22 (peripheral myelin protein 22): Pmp22<Tr-2J>/Pmp22<+>
- Sod1 (superoxide dismutase 1, soluble): Sod1<tm1Leb>/Sod1<tm1Leb> PMID:16055286
- Kcne1 (potassium voltage-gated channel, Isk-related subfamily, member 1): Kcne1<2J>/Kcne1<2J>; Kcne1<pkr>/Kcne1<pkr> PMID:11003695
- Bdnf (brain derived neurotrophic factor): Bdnf<tm1Jae>/Bdnf<tm1Jae> PMID:12620975
- Eya1 (EYA transcriptional coactivator and phosphatase 1): Eya1<bor>/Eya1<bor> PMID:10072433
- Loxhd1 (lipoxygenase homology domains 1): Loxhd1<mpc188H>/Loxhd1<mpc188H> PMID:27534441; Loxhd1<mpc231H>/Loxhd1<mpc231H> PMID:27534441
- mix: mix/mix<+> PMID:11718241
- Mecom (MDS1 and EVI1 complex locus): Mecom<Jbo>/Mecom<+> PMID:17029558
- Tmem63b (transmembrane protein 63b): Tmem63b<em1Yss>/Tmem63b<em1Yss> PMID:32375046
- Scarb2 (scavenger receptor class B, member 2): Scarb2<tm1Psa>/Scarb2<tm1Psa> PMID:12620969
- rda: rda/rda PMID:22558334
- Pcdh15 (protocadherin 15): Pcdh15<av-5J>/Pcdh15<av-5J> PMID:16799054; Pcdh15<av-Jfb>/Pcdh15<av-Jfb>; Pcdh15<av-6J>/Pcdh15<av-6J> PMID:16887306; 5 more
- mpc231H: mpc231H/mpc231H PMID:27534441
- Slitrk6 (SLIT and NTRK-like family, member 6): Slitrk6<tm1.1Jaru>/Slitrk6<tm1.1Jaru> PMID:23543054
- Tmie (transmembrane inner ear): Tmie<sr>/Tmie<sr> PMID:14027064; Tmie<sr-2J>/Tmie<sr-2J>
- Fign (fidgetin): Fign<fi>/Fign<fi>
- Kcnq1 (potassium voltage-gated channel, subfamily Q, member 1): Kcnq1<vtg-2J>/Kcnq1<vtg-2J>; Kcnq1<tm2Kpfe>/Kcnq1<tm2Kpfe> PMID:15498462; Kcnq1<tm1Kpfe>/Kcnq1<tm1Kpfe> PMID:11226272; 2 more
- Ednrb (endothelin receptor type B): Ednrb<WS4>/Ednrb<WS4> PMID:11773966
- Emx2 (empty spiracles homeobox 2): Emx2<Pdo>/Emx2<+> PMID:15044845
- Opa1 (OPA1, mitochondrial dynamin like GTPase): Opa1<tm1.1Geno>/Opa1<+> PMID:23250881
- Pou1f1 (POU domain, class 1, transcription factor 1): Pou1f1<dw>/Pou1f1<dw> PMID:19176829
- Ndp (Norrie disease (pseudoglioma) (human)): Ndp<tm1Wbrg>/Y PMID:12040033
- Ush1c (USH1 protein network component harmonin): Ush1c<dfcr-2J>/Ush1c<dfcr-2J> PMID:14519688; Ush1c<dfcr>/Ush1c<dfcr> PMID:14519688; Ush1c<dfcr-3J>/Ush1c<dfcr-3J>; 4 more
- Dfb: Dfb/Dfb<+>
- cir (circling): cir/cir PMID:11924819
- Slc12a2 (solute carrier family 12, member 2): Slc12a2<sy-ns>/Slc12a2<sy-ns> PMID:9799839; Slc12a2<tm1Dlp>/Slc12a2<tm1Dlp> PMID:10369265; Slc12a2<tm1Ges>/Slc12a2<tm1Ges> PMID:10480906; 2 more
- Tomt (transmembrane O-methyltransferase): Tomt<m1Btlr>/Tomt<m1Btlr> PMID:18794526
- Cldn11 (claudin 11): Cldn11<tm1Ral>/Cldn11<tm1Ral> PMID:15306639
- Atp2b2 (ATPase, Ca++ transporting, plasma membrane 2): Atp2b2<dfw-3J>/Atp2b2<dfw-3J>; Atp2b2<dfw>/Atp2b2<dfw> PMID:11124466; Atp2b2<dfw-2J>/Atp2b2<dfw-2J> PMID:9325047; 9 more
- Clic5 (chloride intracellular channel 5): Clic5<nmf318>/Clic5<nmf318>; Clic5<jbg>/Clic5<jbg> PMID:17021174; Clic5<jbg-2J>/Clic5<jbg-2J>
- Slc26a4 (solute carrier family 26, member 4): Slc26a4<tm1Egr>/Slc26a4<tm1Egr> PMID:11152663; Slc26a4<tm1Egr>/Slc26a4<tm1Egr> PMID:17299139; Slc26a4<pdsm>/Slc26a4<pdsm>; 1 more
- Lmx1a (LIM homeobox transcription factor 1 alpha): Lmx1a<dr-J>/Lmx1a<dr-J> PMID:10842066; Lmx1a<dr-2J>/Lmx1a<dr-2J>; Lmx1a<dr>/Lmx1a<dr> PMID:14914015; 4 more
- Tshr (thyroid stimulating hormone receptor): Tshr<hyt>/Tshr<hyt> PMID:16780814
- Psap (prosaposin): Psap<tm1Suz>/Psap<tm1Suz> PMID:17167097
- Slc4a2 (solute carrier family 4 (anion exchanger), member 2): Slc4a2<tm1Ges>/Slc4a2<tm1Ges> PMID:15123620
- nmf172: nmf172/nmf172
- Myo7a (myosin VIIA): Myo7a<sh1>/Myo7a<sh1> PMID:14198707; Myo7a<sh1-6J>/Myo7a<sh1-6J>; Myo7a<sh1-7J>/Myo7a<sh1-7J>; 3 more
- Espn (espin): Espn<je>/Espn<je> PMID:16588504; Espn<je>/Espn<je> PMID:5955164
- Ctnnb1 (catenin beta 1): Ctnnb1<tm1(Nfkbia)Rsu>/Ctnnb1<+> PMID:11585809
- Ptprq (protein tyrosine phosphatase receptor type Q): Ptprq<tm1Bow>/Ptprq<tm1Bow> PMID:14534255; Ptprq<tm2Bow>/Ptprq<tm2Bow> PMID:14534255

Identifier: MP:0001967
Synonyms: complete hearing loss; impaired perception of sound; impaired sensory perception of sound
Parent terms: is a impaired hearing
